Relations of Homo sapiens WFDC9 in MSigDB transcription factor motif sets, through Pathway Commons

WFDC9 has its expression controlled by FOXJ1.